developmental and epileptic encephalopathy 85
Homo sapiens, Rat Genome Database disease ontology annotations

A developmental and epileptic encephalopathy characterized by onset of severe refractory seizures in the first year of life, global developmental delay with impaired intellectual development and poor or absent speech, and dysmorphic facial features that has material basis in heterozygous mutation in the SMC1A gene on chromosome Xp11.

Identifier: DOID:0070380
Synonyms: DEE85; developmental and epileptic encephalopathy-85 with or without midline brain defects; early infantile epileptic encephalopathy 85; early infantile epileptic encephalopathy 85, with or without midline brain defects; EIEE85
Parent terms: is a early infantile epileptic encephalopathy; is a X-linked dominant disease; is a developmental and epileptic encephalopathy
Evidence codes: IAGP association of genotype and phenotype

Genes annotated directly (1):
- SMC1A (structural maintenance of chromosomes 1A): IAGP from ClinVar; IAGP from OMIM; IAGP from ClinVar PMID:17273969; 2 more
